SLC25A5
Homo sapiens, Enrichr library huMAP

Set type: proteins that physically interact with the named protein or belong to its complex
Resource: http://proteincomplexes.org/

Genes (34):
RPS15, RPS9, ATP5F1C, YBX1, RPL39, SLC25A6, RPLP2, RPL21, RPS4X, RPS8, RPL14, RPS3, RPL10A, RPL7, TUFM, RPL27A, RPS27A, RPL22, ATP5F1A, RPL27, RPL10, RPS25, RPL13, RPS7, RPL23A,
RPL6, SLC25A4, RPS15A, ATP5PO, RPL3, CANX, RPL30, RPS3A, RPL11
